# histamine metabolic process (GO:0001692)

Organism: Drosophila melanogaster
Source: FlyEnrichr library GO Biological Process GeneRIF
Set type: genes linked to the term through PubMed papers that mention both

Genes (11):
192347 AANATL7 b CarT e Fic Syn tant TfAP-2 tgo twz
